PMC2797439 F1
Homo sapiens, Enrichr library PFOCR Pathways 2023

Study: PMC2797439
Set type: genes read from a pathway figure of a published paper
Resource: https://pfocr.wikipathways.org/

Genes (9):
- PTEN (phosphatase and tensin homolog)
- TSC1 (TSC complex subunit 1)
- FLCN (folliculin)
- RHEB (Ras homolog, mTORC1 binding)
- MTOR (mechanistic target of rapamycin kinase)
- PDK1 (pyruvate dehydrogenase kinase 1)
- TSC2 (TSC complex subunit 2)
- PI3 (peptidase inhibitor 3)
- FNIP1 (folliculin interacting protein 1)
